intestine lumen
Danio rerio, Alliance of Genome Resources curated wild-type expression

Anatomical space within the intestine where digestion normally occurs.  The intestinal lumen begins as an interconnected web of small space at 43 hpf that over time remodels to form a single continuous tube at 68hpf.  Lumen maturation proceeds from anterior to posterior along the intestine.

Identifier: ZFA:0005807
Parent terms: is a anatomical entity; is a lumen; part of intestine
Aspect: zebrafish anatomy

Genes expressed here (2):
- chs1 (chitin synthase 1): (Larval:Day 5, expression assay) PMID:25772447; (Larval:Day 4, expression assay) PMID:25772447
- aqp8a.2 (aquaporin 8a, tandem duplicate 2): (Larval:Day 5, RNA in situ) PMID:35880566; (Larval:Day 4, RNA in situ) PMID:35880566
